Organism: Rattus norvegicus
Source: Rat Genome Database disease ontology annotations
Evidence codes: IDA direct assay; ISO sequence orthology

Genes annotated directly (1):
- Trem1 (triggering receptor expressed on myeloid cells 1): ameliorates, IDA PMID:16960786 | exacerbates, ISO PMID:17230441 | treatment, ISO PMID:21507332

Further genes annotated to more specific terms (179):
Prkaa1, Tlr2, Cps1, Pparg, Tirap, Gsr, Lbp, Icam1, Ghr, Abcb11, Timp3, Fcgr2a, Hmgb1, Tbxas1, Alox5, Hspa9, Abcc2, Abcb1b, Csf3, Casp9, Plaur, Ccl2, Edn1, Sparc, Htr2a,
Pck1, Bax, Mt3, C5ar1, Nos2, Slc7a5, Il1a, F3, Npy, Map2, Myh6, Ptgs2, Mt2, Nfkbia, Atf2, Ephx2, Hsf1, Socs1, Apoa1, Serpine1, Ahr, Bcl2, Pcsk1, Igf1, Cxcl2,
Igfbp1, Asl, Nos3, Serpinf1, Casp7, Il1b, Abcc8, Ccr1, Bche, Cxcl1, Il17a, Hspd1, Foxp3, Ptgis, Actc1, Cx3cl1, Itgb3, Slc22a1, F2, Nr3c1, Keap1, Hmgcr, Igfals, Mbl2, Adra2a,
Mapk14, Pcsk2, Casp1, Tdo2, Casp3, Sod2, Socs3, Mmp3, Plat, Mir155, Ptger4, Itih4, Lcn2, Muc2, Adipoq, Ido2, Epo, Crp, Tnf, Apoe, Itga2b, Akt1, Cbs, Hmox1, Igfbp5,
F5, Igfbp3, Lpcat1, Mir146a, Gfer, Irak3, Adipor2, Slc18a3, F12, Mc4r, Cs, Prkn, Cd14, Cebpb, Il10, Cd40, Ptger3, Apob, Ltc4s, Slc22a2, Mapk8, Akp3, Tfpi, Gch1, Ido1,
Irs1, Gpt, Pf4, F7, Il13, Ass1, Adamts1, Pla2g7, Nod2, Ptger1, Stat5b, Il1rn, Vwf, Aldoa, Proc, Vcam1, C3, Ptger2, Pgf, Ace, Pecam1, Ache, Tlr4, Ep300, F8,
Ifng, Slc38a3, Pck2, Otc, Csf2, Ptafr, Serping1, Slpi, Atp5f1a, Cxcl6, Cfh, Fga, Thbd, Il27, Nfe2l2, Ren, Abcb1a, Mif, Slc38a5, Cpb2, Ccl5, Agtr2, Il6, Myh7, Serpinc1,
Cish, Fas, Tbxa2r, Mme

Disease: bacterial sepsis
A bacterial infectious disease has material basis in Bacteria.
Identifier: DOID:0040085
Parent terms: is a bacterial infectious disease; is a Sepsis
Child terms with annotated genes: Bacteremia (180)
